Gene set: GUCY2C Signaling in Apetite Regulation
Species: Homo sapiens
Database: Enrichr library Elsevier Pathway Collection
Set type: genes taking part in a curated pathway
Resource: http://www.transgene.ru/disease-pathways/

Genes (9):
- AGRP (agouti related neuropeptide)
- CARTPT (CART prepropeptide)
- CNGA1 (cyclic nucleotide gated channel subunit alpha 1)
- GUCA2B (guanylate cyclase activator 2B)
- GUCY2C (guanylate cyclase 2C)
- ITPR1 (inositol 1,4,5-trisphosphate receptor type 1)
- NPY (neuropeptide Y)
- POMC (proopiomelanocortin)
- PRKG1 (protein kinase cGMP-dependent 1)
